Set: TRIM21
Species: Homo sapiens
Database: Harmonizome dataset Pathway Commons Protein-Protein Interactions
Description: tripartite motif containing 21. This gene encodes a member of the tripartite motif (TRIM) family. The TRIM motif includes three zinc-binding domains, a RING, a B-box type 1 and a B-box type 2, and a coiled-coil region. The encoded protein is part of the RoSSA ribonucleoprotein, which includes a single polypeptide and one of four small RNA molecules. The RoSSA particle localizes to both the cytoplasm and the nucleus. RoSSA interacts with autoantigens in patients with Sjogren syndrome and systemic lupus erythematosus. Alternatively spliced transcript variants for this gene have been described but the full-length nature of only one has been determined. [provided by RefSeq, Jul 2008] (NCBI Entrez Gene Database, 6737)
Link: http://www.ncbi.nlm.nih.gov/gene/6737
Set type: interacting protein
Association: protein-protein associations from low-throughput or high-throughput protein-protein interaction data
Measurement: association by data aggregation

Genes (1437):
AAK1, AAMP, ABCF1, ABCF3, ACADM, ACADSB, ACAT1, ACOX1, ACTA2, ACTB, ACTBL2, ACTC1, ACTG1, ACTL6A, ACTN1, ACTR1A, ACTR2, ADGRV1, ADIPOR1, ADNP, AFAP1, AFG2A, AGK, AGL, AGO1,
AGO2, AGO3, AGO4, AHCY, AHNAK, AHSA1, AIFM1, AIMP2, AKAP8, ALB, ALDH1B1, ALDH2, ALDH3A2, ALDH9A1, ALDOA, ALDOC, ALYREF, AMPD1, ANAPC1, ANAPC2, ANAPC7, ANGPT2, ANK2, ANKAR, ANKFY1,
ANLN, ANXA1, ANXA11, ANXA2, ANXA4, ANXA7, AP1B1, APC, APOBEC3B, ARCN1, ARF1, ARF4, ARFIP1, ARG1, ARGLU1, ARHGEF1, ARHGEF17, ARHGEF2, ARID1A, ASPH, ATAD1, ATAD3B, ATG16L1, ATG3, ATG4A,
ATG4B, ATG7, ATP1A1, ATP5F1A, ATP5F1B, ATP5F1C, ATP5ME, ATP5MF, ATP5MG, ATP5PO, ATP6V1G2, AURKB, AXIN1, AZGP1, BACH1, BAG2, BAG4, BANF1, BAZ1A, BBS9, BCAS2, BCKDHA, BCL2L2-PABPN1, BCLAF1, BEND5,
BID, BOLA2, BPNT1, BRD2, BRD4, BRD7, BRD8, BRIX1, BTAF1, BUB1, BUB1B, BUB3, BZW1, C18orf32, C1QBP, CAB39, CAD, CALB1, CALCOCO2, CALM1, CALML5, CALR, CALU, CAMK2D, CAMK2G,
CAMSAP2, CAMSAP3, CANX, CAPG, CAPZA1, CAPZB, CARD10, CARM1, CASP8AP2, CAT, CAVIN1, CAVIN3, CBFB, CBL, CBR3, CCDC77, CCNB1, CCNT1, CCT2, CCT3, CCT4, CCT5, CCT6A, CCT7, CCT8,
CD52, CDC14A, CDC16, CDC20, CDC23, CDC27, CDC34, CDC42EP1, CDC5L, CDC73, CDIPT, CDK1, CDK17, CDK2, CDK4, CDK9, CDKN1B, CDKN2AIP, CDSN, CDYL, CELF1, CELF2, CEP290, CFL1, CHCHD3,
CHD1L, CHD8, CHEK1, CHERP, CHTOP, CHUK, CIRBP, CIZ1, CKAP4, CKAP5, CKB, CKM, CKMT1A, CLASP1, CLASP2, CLIC1, CLINT1, CLNS1A, CLTC, CLTCL1, CNOT1, CNOT10, CNOT12, CNOT3, CNTNAP2,
COPA, COPB1, COPB2, COPG1, COPG2, COPS5, CORO1C, COXFA4, CPAP, CPLX1, CPSF2, CPSF3, CPSF6, CPSF7, CREBBP, CRISPLD2, CRK, CRKL, CROCC, CSE1L, CSK, CSNK1A1, CSNK1D, CSNK1E, CSNK2A1,
CSNK2A2, CSTA, CSTB, CSTF3, CTNNA1, CTNNB1, CTNND1, CTPS1, CTSA, CTSD, CUL1, CUL3, CUL9, CWC15, CYC1, CYP2C8, CYP4Z2P, DAP3, DARS1, DAXX, DAZAP1, DBT, DCD, DCP2, DCTN2,
DDAH1, DDB1, DDOST, DDX1, DDX17, DDX19A, DDX19B, DDX20, DDX21, DDX24, DDX39A, DDX39B, DDX3X, DDX41, DDX42, DDX47, DDX5, DDX6, DENND3, DEPDC7, DGAT2L7P, DHX15, DHX30, DHX36, DHX8,
DHX9, DIAPH1, DIAPH3, DIDO1, DLAT, DLD, DLST, DMAP1, DMWD, DNAJA1, DNAJA2, DNAJB1, DNAJB11, DNAJB12, DNAJC10, DNAJC7, DNM1, DNM1L, DNM2, DOCK5, DOCK7, DOCK8, DOK1, DOK7, DPF2,
DPYSL2, DRC4, DRG1, DSC2, DSG1, DSG4, DSP, DTD1, DTYMK, DUT, DYNC1H1, DYNC1LI1, DYNC1LI2, DYNLL1, DYNLL2, DZIP3, EBNA1BP2, ECH1, ECSIT, ECT2, EDC4, EEF1A1, EEF1A2, EEF1B2, EEF1D,
EEF1G, EEF2, EFTUD2, EHD1, EHD4, EHMT1, EIF2AK2, EIF2B4, EIF2D, EIF2S1, EIF2S3, EIF3B, EIF3G, EIF3I, EIF3L, EIF4A1, EIF4A2, EIF4A3, EIF4B, EIF4G2, EIF4H, EIF5A, EIF5A2, EIF5B, ELAVL1,
ELF2, ELP1, EMD, ENAH, ENKD1, ENO1, ENO2, ENO3, EP400, EPB41L3, EPDR1, EPPK1, EPRS1, EPS8L2, ERAL1, ERBIN, ERC1, ERC2, ERCC1, ERCC6L, ERG, ERH, ERI2, ETF1, ETV3,
ETV6, EWSR1, EXOC1, EXOC2, EXOC4, EXOC5, EXOC7, EXOSC10, EXOSC2, EXOSC3, EXOSC9, EZR, F7, F8, FADD, FAF1, FAM110B, FAM91A1, FANCD2, FANCI, FAR1, FASN, FAU, FBXO2, FBXO6,
FBXW11, FCGR2A, FEN1, FERMT1, FH, FHL2, FHOD1, FKBP8, FLCN, FLG, FLG2, FLII, FLNA, FLNB, FLNC, FN1, FNIP1, FOSL1, FOXK1, FOXK2, FOXP1, FRG1, FSCN1, FTO, FTSJ3,
FUS, FYCO1, FYTTD1, G3BP1, G3BP2, GABARAP, GABARAPL1, GABARAPL2, GALK1, GANAB, GAPDH, GARS1, GART, GATAD2A, GCN1, GDI1, GDI2, GEMIN2, GEMIN4, GEMIN6, GFAP, GGH, GIPC1, GLO1, GM2A,
GMDS, GMPS, GNAI1, GNAS, GNB3, GOLGB1, GPC4, GPC6, GPI, GPS2, GRB10, GRB2, GRIA4, GRWD1, GSDME, GSK3B, GSN, GSTM1, GSTP1, GTF2I, GTF3C2, GTF3C3, GTF3C5, GTPBP1, GTPBP4,
GUCY2F, GUK1, GULP1, GYG1, GYS1, H1-10, H1-2, H1-4, H2AC4, H2BC13, H2BC21, H4C6, HACD3, HADHA, HADHB, HAUS2, HAUS7, HBA2, HBS1L, HDAC1, HDAC2, HDLBP, HELLS, HERC1, HERC2,
HIC2, HIP1R, HIRA, HIRIP3, HLA-DRB1, HLTF, HMMR, HMOX2, HNRNPA0, HNRNPA1, HNRNPA2B1, HNRNPA3, HNRNPAB, HNRNPC, HNRNPCL1, HNRNPD, HNRNPDL, HNRNPF, HNRNPH1, HNRNPH2, HNRNPH3, HNRNPK, HNRNPL, HNRNPM, HNRNPR,
HNRNPU, HNRNPUL1, HNRNPUL2, HPRT1, HRNR, HSD17B10, HSD17B4, HSP90AA1, HSP90AA2P, HSP90AB1, HSP90AB2P, HSP90B1, HSPA12A, HSPA1B, HSPA1L, HSPA4, HSPA4L, HSPA5, HSPA6, HSPA7, HSPA8, HSPA9, HSPB1, HSPD1, HSPE1,
HSPH1, HUWE1, HYOU1, IARS1, IGF2BP1, IGF2BP3, IGHG1, IGHG2, IGHM, IGKV1-5, IKBKB, IKBKG, ILF2, ILF3, IMPDH2, INPPL1, INTS1, INTS3, INTS6, INTS8, IPO5, IPO7, IPO8, IPO9, IQCB1,
IQGAP1, IQGAP2, IQGAP3, IQSEC1, IRF3, IRF7, IRF8, IRGQ, IRS4, ITGA11, ITPK1, JAK1, JUP, KANSL1, KARS1, KBTBD6, KCNH2, KDM1A, KEAP1, KHDRBS1, KHSRP, KIF11, KIF21A, KIF2C, KIF3C,
KIF4A, KLHL12, KLHL40, KNL1, KPNA2, KPNB1, KRT1, KRT10, KRT13, KRT14, KRT16, KRT17, KRT2, KRT24, KRT27, KRT3, KRT31, KRT33B, KRT35, KRT4, KRT5, KRT6A, KRT6B, KRT6C, KRT71,
KRT75, KRT76, KRT77, KRT78, KRT80, KRT82, KRT85, KRT9, KYAT3, LAGE3, LANCL1, LARP1, LARS1, LAS1L, LDHA, LDHAL6A, LENG9, LETM2, LGALS1, LGALS3BP, LGALS7B, LGMN, LIMS1, LIN7A, LMNA,
LMO7, LOX, LPCAT2, LRPPRC, LRRC1, LRRC15, LRRC40, LRRC47, LRRFIP2, LRWD1, LSM2, LTN1, LTV1, LUC7L2, LYAR, MACF1, MAD1L1, MAG, MAGEE2, MAGOH, MAP1A, MAP1B, MAP1LC3A, MAP1LC3B, MAP1S,
MAP2, MAP2K4, MAP2K7, MAP4, MAP7, MAP7D1, MAPRE1, MARK2, MARS1, MAT2A, MATR3, MAX, MCCC2, MCM3, MCM5, MDH1, MDH2, MDN1, MED12, MED12L, MED16, MED4, MELK, MIF, MMP2,
MNAT1, MORC3, MOV10, MPP2, MRE11, MRPL16, MRPL53, MRPS11, MRPS14, MRPS22, MSH2, MSH6, MSR1, MTA2, MTA3, MTAP, MTHFD1, MTHFD1L, MTPN, MTREX, MVP, MYBBP1A, MYC, MYCBP, MYCBP2,
MYH2, MYH9, MYL6, MYO15B, MYO1B, MYO1C, MZT2B, NABP2, NACA, NACC1, NAP1L1, NAP1L4, NARF, NAT10, NBN, NBR1, NCAPD2, NCAPH, NCBP1, NCOA1, NCOA2, NCOA3, NCOA5, NCOA7, NCOR1,
NDC80, NDUFAF3, NDUFS2, NEDD4, NEFM, NEK1, NEK9, NELFB, NEURL4, NF1, NFKB1, NFKB2, NIBAN2, NIF3L1, NIPBL, NIPSNAP1, NIPSNAP2, NME1, NOC3L, NOL8, NOM1, NONO, NOP2, NOS2, NPM1,
NRG1, NSF, NSMAF, NSUN5, NUCLEOLIN, NUDC, NUDT1, NUDT21, NUDT3, NUF2, NUP107, NUP155, NUP160, NUP188, NUP210, NUP214, NUP88, NUP93, NXF1, OAT, OGT, OPA1, ORC2, ORC3, OTUD4,
OXCT1, OXSR1, P3H1, P4HB, PABPC1, PABPC4, PABPN1, PACS1, PAFAH1B1, PAICS, PAIP2, PAK4, PAN2, PARK7, PARP1, PARVA, PARVB, PCBD1, PCBP1, PCBP2, PCM1, PCMT1, PCMTD2, PCNA, PCNT,
PCP4, PCP4L1, PDCD6, PDCD6IP, PDCD7, PDHA1, PDHB, PDIA3, PDIA6, PDLIM7, PDXK, PEA15, PEBP1, PEF1, PELO, PFDN2, PFKM, PFKP, PFN1, PFN2, PGAM1, PGAM2, PGAM5, PGD, PGK1,
PHB1, PHB2, PHF5A, PHGDH, PHLDB2, PICALM, PIK3CA, PIK3CB, PIK3R1, PIK3R2, PIMREG, PIP, PKM, PKN2, PKP1, PLEC, PLK1, PLOD1, PLOD3, PLRG1, PLS3, PNN, POF1B, POFUT2, POLD1,
POLR1C, POLR2A, POLR2E, POLR3D, POLR3E, PPA1, PPFIA1, PPIA, PPIH, PPM1D, PPP1CA, PPP1CC, PPP2CA, PPP2R1A, PPP2R2B, PPP3CB, PPP3R1, PRCC, PRDX1, PRDX2, PRDX3, PRDX4, PRDX6, PRKAR2A, PRKCI,
PRKDC, PRMT1, PRMT5, PRP4K, PRPF19, PRPF3, PRPF31, PRPF38B, PRPF39, PRPF6, PRPF8, PRPH, PRRC2C, PSMA1, PSMA2, PSMA3, PSMA4, PSMA5, PSMA6, PSMA7, PSMB1, PSMB2, PSMB3, PSMB5, PSMB6,
PSMB7, PSMC1, PSMC2, PSMC3, PSMC4, PSMC5, PSMC6, PSMD1, PSMD11, PSMD12, PSMD13, PSMD2, PSMD3, PSPC1, PSTPIP2, PTBP1, PTBP2, PTBP3, PTGES3, PTPN11, PTS, PUF60, PUM1, PURA, PWP1,
PYGL, QDPR, QPCT, QPCTL, RAB11FIP5, RAB14, RAB15, RAB1A, RAB33B, RAB35, RAB39A, RAB3C, RAB7A, RACGAP1, RAD18, RAD50, RAE1, RALY, RANBP2, RANBP6, RANGAP1, RARS1, RASSF1, RASSF5, RAVER1,
RB1CC1, RBBP4, RBBP5, RBBP6, RBBP7, RBCK1, RBM10, RBM12B, RBM14, RBM15, RBM15B, RBM17, RBM22, RBM28, RBM3, RBM34, RBM39, RBM4, RBM45, RBM4B, RBM7, RBMS1, RBMS2, RBMX, RBMXL2,
RBPJ, RCBTB1, RCC2, RCN1, RCN2, RCOR1, RDX, RFC1, RFC2, RFC3, RFC4, RFC5, RFX1, RFX5, RIF1, RNF111, RNF130, RNF17, RNF32-DT, RNH1, RNPC3, RNPS1, RO60, ROCK2, ROR1,
RPL10, RPL10A, RPL10L, RPL11, RPL12, RPL13, RPL13A, RPL14, RPL15, RPL18, RPL18A, RPL19, RPL21, RPL22, RPL23, RPL23A, RPL24, RPL27, RPL27A, RPL28, RPL3, RPL30, RPL31, RPL34, RPL35,
RPL35A, RPL36, RPL38, RPL4, RPL5, RPL6, RPL7, RPL7A, RPL8, RPLP0, RPLP1, RPLP2, RPN1, RPS10, RPS10P5, RPS11, RPS12, RPS13, RPS14, RPS15A, RPS16, RPS17, RPS18, RPS19, RPS2,
RPS20, RPS23, RPS24, RPS25, RPS26, RPS27L, RPS3, RPS3A, RPS4X, RPS5, RPS6, RPS6KA4, RPS6KB2, RPS7, RPS8, RPS9, RPTN, RRBP1, RRP1, RRP36, RSL1D1, RTCB, RTRAF, RUNX1, RUVBL1,
RUVBL2, RXRB, S100A11, S100A16, S100A8, S100A9, SAAL1, SACK1D, SACK1H, SACS, SAFB, SAFB2, SAMHD1, SART1, SCAF8, SCN3A, SCRIB, SCYL2, SDF2L1, SDHA, SDHB, SEC16A, SEC23A, SEC23B, SEC24A,
SEC24B, SEC24C, SEC61A1, SEC61A2, SEH1L, SENP3, SEPTIN9, SERBP1, SERPINB13, SERPINB2, SERPINB3, SERPINB4, SERPINH1, SET, SETX, SF3A1, SF3A2, SF3A3, SF3B1, SF3B2, SF3B3, SF3B4, SFI1, SFN, SFPQ,
SGPL1, SH3BGRL2, SH3BP4, SHC1, SHMT1, SHROOM3, SIN3A, SKP1, SKP2, SLC16A1, SLC1A5, SLC25A1, SLC25A10, SLC25A13, SLC25A22, SLC25A3, SLC25A5, SLC25A6, SLC5A3, SMARCA4, SMARCA5, SMARCAD1, SMARCB1, SMARCC1, SMARCC2,
SMARCD1, SMARCE1, SMC1A, SMC2, SMC3, SMC4, SMCHD1, SMN2, SMTN, SNAPC4, SNRNP200, SNRNP27, SNRNP40, SNRNP48, SNRNP70, SNRPA, SNRPA1, SNRPB, SNRPC, SNRPD1, SNRPD2, SNRPD3, SNRPE, SNRPF, SNRPG,
SNW1, SNX12, SNX2, SPATA24, SPEN, SPIN1, SPNS1, SPTA1, SPTAN1, SPTBN1, SQOR, SQSTM1, SREK1, SRP14, SRP54, SRP68, SRP72, SRP9, SRPRB, SRPX, SRRM1, SRRM2, SRRT, SRSF1, SRSF10,
SRSF11, SRSF2, SRSF3, SRSF4, SRSF5, SRSF7, SRSF9, SSB, SSBP1, SSR1, SSR4, SSUH2, STAB1, STAG2, STAT3, STBD1, STIP1, STK24, STK3, STK38, STK4, STRAP, STRBP, STXBP1, SUCLA2,
SUCLG2, SUGP2, SUGT1, SUMO1, SUN2, SUPT16H, SVOPL, SYMPK, SYN2, SYNCRIP, TAB1, TAF15, TAF5L, TAGLN2, TANC2, TARDBP, TBC1D1, TBC1D2B, TBC1D4, TBL1XR1, TCF12, TCF20, TCP1, TECR, TENM3,
TENT4A, TEX10, TEX15, TF, TFAM, TFG, TGM1, TGM3, THAP1, THBS1, THOC6, THRAP3, TIA1, TIAL1, TIMM50, TKT, TLN1, TLN2, TMC1, TMED10, TMEM160, TMEM33, TMOD3, TMPO, TMTC2,
TNFAIP2, TNNI3, TNPO1, TNPO3, TNRC6A, TNRC6B, TOP1, TP53, TPI1, TPR, TPX2, TRA2A, TRAP1, TRIM27, TRIM28, TRIM33, TRIM39, TRIM41, TRIM45, TRIM5, TRIM8, TRIP13, TRMT1L, TRRAP, TRUB1,
TSG101, TSLIG3A, TSN, TSR2, TTBK2, TTN, TUBA1A, TUBA1B, TUBA1C, TUBA3C, TUBA4A, TUBA4B, TUBB, TUBB1, TUBB2A, TUBB3, TUBB4A, TUBB4B, TUBB6, TUBB8, TUBG1, TUBGCP2, TUBGCP3, TUBGCP4, TUFM,
TUT4, TWF1, TWF2, TXN, U2AF1, U2AF2, U2SURP, UBA5, UBA52, UBC, UBD, UBE2C, UBE2D1, UBE2D2, UBE2H, UBE2K, UBE2L3, UBE2M, UBE2N, UBE2S, UBE2V1, UBE3B, UBL4A, UBN1, UCHL1,
UCHL5, UMPS, UNC45A, UNC80, UPF1, UPF2, USO1, USP10, USP15, USP19, USP2, USP24, USP39, USP4, VAMP2, VCP, VDAC2, VIM, VIPAS39, VPS33A, VPS33B, VPS36, VPS51, VSIG8, VTN,
WBP2, WDR11, WDR18, WDR33, WDR45B, WDR48, WDR5, WDR62, WDR77, WRNIP1, XIRP1, XPC, XPNPEP3, XPO5, XPOT, XRCC5, XRCC6, XRN2, YAE1, YBX1, YBX3, YEATS4, YLPM1, YTHDC2, YWHAB,
YWHAE, YWHAG, YWHAH, YWHAZ, ZBTB7C, ZC3HC1, ZCCHC8, ZFPM1, ZMAT5, ZNF207, ZNF326, ZNF638
